Organism: Caenorhabditis elegans
Source: Alliance of Genome Resources disease annotations
Evidence codes: IEA electronic annotation

Associated genes (5):
- irk-2 (Inward rectifier potassium channel irk-1): implicated via orthology, IEA based on KCNJ11 (Hsa), Kcnj11 (Mmu)
- hxk-1 (Phosphotransferase): implicated via orthology, IEA based on GCK (Hsa)
- ins-1 (Insulin-like peptide INSL5): implicated via orthology, IEA based on Ins2 (Mmu)
- hxk-3 (Phosphotransferase): implicated via orthology, IEA based on GCK (Hsa)
- irk-3 (IRK_C domain-containing protein;Inward rectifier potassium channel C-terminal domain-containing protein): implicated via orthology, IEA based on KCNJ11 (Hsa), Kcnj11 (Mmu)

Disease: permanent neonatal diabetes mellitus
A neonatal diabetes that has material basis in homozygous mutation in the glucokinase gene (GCK), heterozygous mutation in the KCNJ11 and INS genes, or by heterozygous or homozygous mutation in the ABCC8 gene.
Identifier: DOID:0060639
Synonyms: PDMI; permanent diabetes mellitus, of infancy; permanent neonatal diabetes mellitus (PNDM); PNDM
Parent terms: is a autosomal dominant disease; is a autosomal recessive disease; is a neonatal diabetes mellitus
